Organism: Homo sapiens
Source: miEAA, miRTarBase mature

microRNAs (66):
hsa-miR-130b-3p, hsa-miR-520c-3p, hsa-miR-519a-3p, hsa-miR-199a-3p, hsa-miR-6819-5p, hsa-let-7e-5p, hsa-miR-508-5p, hsa-miR-608, hsa-miR-6846-5p, hsa-miR-520e-3p, hsa-miR-432-3p, hsa-miR-302d-3p, hsa-miR-205-3p, hsa-miR-6762-5p, hsa-miR-302b-3p, hsa-miR-301b-3p, hsa-miR-6073, hsa-miR-199b-3p, hsa-miR-6845-5p, hsa-miR-8062, hsa-miR-4764-5p, hsa-miR-302a-3p, hsa-miR-302e, hsa-miR-1237-5p, hsa-miR-6890-5p,
hsa-miR-130a-3p, hsa-miR-302c-3p, hsa-miR-520a-5p, hsa-miR-4295, hsa-miR-520a-3p, hsa-miR-509-3p, hsa-miR-520b-3p, hsa-miR-4447, hsa-miR-5100, hsa-miR-6848-5p, hsa-miR-3666, hsa-miR-4664-5p, hsa-miR-144-3p, hsa-miR-4640-5p, hsa-miR-519b-3p, hsa-miR-19a-3p, hsa-miR-4697-5p, hsa-miR-4651, hsa-miR-101-3p, hsa-miR-525-5p, hsa-miR-342-5p, hsa-miR-6737-5p, hsa-miR-1180-5p, hsa-miR-98-5p, hsa-miR-6812-5p,
hsa-miR-454-3p, hsa-miR-19b-3p, hsa-miR-520d-3p, hsa-miR-3129-5p, hsa-miR-4506, hsa-miR-4488, hsa-miR-4257, hsa-miR-4472, hsa-miR-3942-3p, hsa-miR-4726-5p, hsa-miR-519c-3p, hsa-miR-373-3p, hsa-miR-7114-3p, hsa-miR-6747-5p, hsa-miR-372-3p, hsa-miR-301a-3p

microRNA set: COX10
